septum secundum development (GO:0003285)
Homo sapiens, miEAA, GO Annotations indirect mature

microRNAs (18):
- hsa-miR-1538
- hsa-miR-1908-5p
- hsa-miR-26a-5p
- hsa-miR-26b-5p
- hsa-miR-324-5p
- hsa-miR-3622b-5p
- hsa-miR-4493
- hsa-miR-4745-3p
- hsa-miR-4747-3p
- hsa-miR-4747-5p
- hsa-miR-5196-5p
- hsa-miR-555
- hsa-miR-6126
- hsa-miR-615-3p
- hsa-miR-663a
- hsa-miR-6787-5p
- hsa-miR-6820-5p
- hsa-miR-6881-5p
